# CBX3 (chromobox 3) (part 3 of 4)

Organism: Homo sapiens
Source: TFLink, small- and large-scale evidence

Targets, continued:
GSDMB, PARPBP, CENPC, SIRT1, CEP295, GTF2I, CCDC159, DYNC1LI2, RGS9BP, HBA1, LRP8, CD209, PI4K2B, HMGCS1, SLC16A1, CEBPZ, CDC42SE2, ZC2HC1A, SREBF2, TMED1, ARCN1, ATP5MF-PTCD1, SEMA3B, OR6C70, HSF2BP,
RHBDL1, ZBED11, RPS25, TRBV14, PABIR2, CCND2, THAP6, BAG3, TNFAIP3, SLAMF8, VWA5B2, CTNNA1, ECHDC2, ALYREF, COXFA4L3, G3BP2, LUC7L, DPY19L3, IDO1, GPR37, IL1RN, MRPS18C, KRTAP5-5, CDCA2, SVIL,
GRWD1, TRPC4AP, CRTC3, TIPARP, IFITM1, LMAN1, SRSF4, H2AX, FAM53C, CCDC187, ASXL2, MRI1, EXOC8, PYCARD, EEF1A1, UBA1, PLA2G4A, LTAP1, RBCK1, MAPK9, COL4A3, PPCS, CIB1, ADORA2B, NDUFS2,
LMLN, FCRLA, COMMD4, CDH20, TRIP12, RTN4RL1, VPS13D, TM4SF20, TIMM17A, RABGAP1L, ZNF408, CHRNE, TRAM2, TMOD3, SOWAHC, KRTAP10-6, TXNDC12, DST, ETFDH, KLHL12, RRP7A, RAF1, CSTF1, PDRG1, XPO1,
ASPHD1, MPHOSPH10, AHDC1, NSA2, CCDC28A-AS1, XRN2, AVPI1, CD3G, SOSTDC1, TIA1, YY1, PHF6, PLOD3, LCP1, ABCC8, PLPBP, ASMTL, DTX3, EFCAB13, LCN8, CCDC126, MAU2, RSAD2, LAMTOR1, TSEN2,
SNAPC2, TSC2, MRPL30, ESRRA, MGAT4B, NOL9, RPL12, ARHGAP32, RPL35A, RPTOR, NBEAL2, FKBP7, ZNF566, SLC25A40, TREML2, C6orf89, VSIG8, STK33, KIAA1549, CAGE1, ANKRD61, PUS7, SKA1, TADA1, SACK1G,
TK1, FOXK2, IQUB, PALM, ICAM3, MFSD11, KLF1, AHCYL1, MLYCD, MYG1, MCMBP, NR1H3, CCDC106, PRUNE2, TTLL3, SELENOP, RPS27, HAS2, MAP3K7CL, LANCL1, DNHD1, RYR1, LEPR, SHISA4, HDAC3,
RMND5B, URB1, TRAPPC2B, LRRFIP2, TCP11L2, ANKHD1-EIF4EBP3, ING5, MRPL28, DLL4, ZNF251, XPO6, NUP205, SUPT4H1, NSUN2, KHDRBS3, MAPK1IP1L, RIMS2, WDR74, THEM6, GTF2B, ZNF326, MRPL45, TNK1, SLC35F5, PACRGL,
POU3F2, MTERF4, ACAT1, MICOS10-NBL1, PCDHGB3, RBM7, SLC71A3P, MAPKAPK5, NT5DC2, ZBTB35, ENTHD1, HSPB3, LRRC72, BOD1L1, MRM1, SCO2, ATP5MK, MICALL2, TMEM116, EMID1, ZSCAN9, VPS45, ZNF143, ZC3H11A, ZNF709,
TNXB, PHGDH, ARF1, FAT1, DVL3, EMG1, C1D, MANEAL, ACOT9, DCAF11, SPART, GMCL1, ANK1, SLC9A1, STARD10, BARHL1, UTS2B, RMDN1, ACVRL1, KLK8, MTMR8, CDHR3, PDCD5, EME2, BCAS4,
TOMM40L, EPOR, IL36A, PSMD12, CARS1, OR8D1, CCDC125, GSAP, AARS1, CREBBP, ACTR2, RNF43, CNTNAP1, ZBTB22, NHP2, C1orf35, TSPAN12, APLNR, DHX32, ABI3BP, PCDHGB6, SLC30A5, PRPF6, STAG1, KIF1B,
ANKRD27, UBE2U, KCNQ4, ABTB3, HSF2, TYROBP, LRRC43, TOMM20, DUS4L, C4orf17, MRPL40, CXCL1, ABCC10, PHF1, MTREX, TRAPPC1, NATD1, PARS2, NUDT15, GLT8D2, BTBD18, CXXC5, BHMT, TXNDC17, AXDND1,
KRTAP4-6, SNX22, INSIG1, KIRREL3, MBP, DARS1, MAP2K5, MNS1, HMGN4, RTKN, MAP4K3, POLR3B, CNNM4, RRM1, CXCR1, OTX1, DNAJC18, BTG2, LRSAM1, ZNF138, MSRB2, HGD, MRPL39, CCDC191, MAP4K4,
TNRC6C, HMGN3, PDIA6, WFDC3, EBNA1BP2, TTL, FABP6, MYH10, HYPK, TEX28, SBK3, SAFB, KCTD15, ZNF688, KANSL1, INO80, TSG101, ITGA5, EPS8, F2R, KMT5A, SPI1, CHEK1, TERF1, SHISA5,
GAL3ST4, KCNN3, DUSP5, BRWD3, SERPINH1, CTDNEP1, UBE3C, CCDC148, OR1Q1, PCIF1, KLHL26, CLIC1, TGFB3, TBCEL, EXOC3L4, MLC1, SLX4IP, MARCHF4, SCAMP1, RHOBTB1, WWTR1, COMMD8, ARNT2, ACTN3, LEMD2,
PRSS16, TOP2B, ZNF276, BRF2, TBC1D9B, MAPKAP1, ZCCHC24, RABL2B, UBE3A, GCNT7, PHF19, TTLL13, TMEM273, TMEM243, M1AP, STAT6, FOXO1, INO80B-WBP1, CATSPERE, ARFGEF2, HSPA1A, SDHB, NPM1, ZDHHC16, NMD3,
MMP16, B4GAT1, TPM4, BCAR3, BAX, STEAP3, KLHL18, MAN1B1, NLRP1, BCO2, LACTB2, DDR1, DUSP6, RNF185, MRNIP, ARHGAP9, SLC1A6, AEBP2, RBBP5, EDEM2, TTC17, NAE1, DSG2, PIP4K2A, SPRY2,
PCGF2, CDK17, CD226, MTFP1, ELOVL4, OSBPL11, TRAPPC4, CLDN17, ADGRB1, TTC39A, KLF7, FOXRED2, LCNL1, BDH1, WNT5B, SPATC1L, ZNF737, SCGN, SLC12A4, CAPN12, TMEM121B, MCCC1, EEF1G, HNF4A, NFATC1,
NOX4, TCP10L, CCNB2, NIT2, PLBD2, CD7, EZH2, GHRHR, ZNF324, SF1, WDR41, WDFY1, DIMT1, UQCR11, IGSF3, CLASP1, CFAP61, ALDH1B1, MYO1H, TAFAZZIN, NEURL3, ALX4, C1orf232, POMK, BORCS7-ASMT,
CCNE1, ZNF20, VAPB, WFIKKN1, RRP9, KCNIP2, SUMO1, BIN3, XKR8, TMEM196, SYNGR2, ENDOD1, DGCR2, MCTP1, MRAS, EXOC4, TTC24, VWDE, TACC2, TADA3, TTC16, ALDH7A1, FAM220A, SH2D5, VTI1B,
PPTC7, TXNDC2, SLC36A4, WDR44, AKAP5, SEZ6L2, ZCWPW1, ELOVL6, TACR2, FYB2, BNIP3, WNK4, MS4A3, CDS1, ZNF697, BCL2L13, SLCO1B3, ILF2, NOB1, B3GALNT2, GPBAR1, MADCAM1, IL17C, RASL12, C1orf116,
VDAC3, PPP1R27, SAMD14, AFG1L, CPSF6, WDR1, PUSL1, PSD3, DHFR, TIPIN, KIF26B, UBE2Q1, RNF7, MT-ND1, PIK3CD, ZNF721, GLCCI1, MAFF, CILP, HSPA4, BAG2, VOPP1, GRK6, NARS1, FAHD1,
VAMP1, CALCRL, RYR2, OSTM1, ZNF497, SNAPC5, TMEM185A, YME1L1, POLR1H, TFE3, VAV2, ZBTB48, STX6, P2RX5, FAM170B, GP6, MAPK13, PTCD1, ZFP69B, PURB, SCN4B, SMIM8, ATIC, TSPAN10, TPPP3,
NDUFAF1, ZC3H12A, INTS15, NFATC3, ZNF792, SMC3, BCKDHB, DHRS1, ARX, DDA1, CCDC77, ZNF224, ARL14EPL, SP9, C1orf216, ZNF668, PDK2, MAPK7, SLC5A3, GULP1, GPR39, CS, WDR3, NIT1, PRDX2,
LOC100505841, SLC67A1, KLHL36, ZNF445, MYO6, SLC26A10P, FNDC1, POLR2H, IPO8, PHETA2, CRK, TNFSF18, INPPL1, CCZ1, FAM81A, OSBPL6, P3H3, MNT, CPEB1, MTMR12, CTRC, ASS1, ATP5F1B, CLSPN, ADGRG1,
DCAF17, BCL2L1, HEMK1, IGLV6-57, CDK20, NKIRAS2, GYPE, VMA12, RAB3IL1, LAMB3, HES7, H2BW2, SMS, JUP, TLE2, RCC1, BMF, CCDC142, LRP5, PDE6B, ARID2, DAO, EVA1B, ACAD9, SRPX2,
HAND2, RPL36A, ZNF791, PHYH, TFRC, ACOT2, SERPINE1, LINGO1, PSCA, ADH1A, TIGD1, FAF2, KRT14, PCDHB5, FMN1, ABCD3, TRIQK, CCL26, RPUSD3, RDX, RTN4RL2, SACK1H, PLTP, CLIP2, MAPK14,
EEF1AKMT2, RAD51C, BATF3, GLI3, AK5, YES1, LIN9, LRFN2, TENT5C, CYB561A3, STK32B, OSGIN1, NUDT6, PARN, ASAP2, SCG2, UMAD1, KANSL3, SSBP2, PLAC9, EXOC1L, PDZK1IP1, SHMT1, MAP3K12, TTC31,
BCL7A, DIP2B, CENPB, IFT172, CNTRL, CIMAP1C, GP1BB, PAM, ZNF528, ZBED8L, PPP1R21, ZNF500, CDH15, KRABD1, ATP6V1C1, PMS2, POP4, GJC1, MPPED2, ASH2L, BOP1, NAGLU, ITPRIPL1, UBE2N, SON,
LRRIQ3, SYN1, ENKUR, TNFAIP8, CDC42EP3, KDM1A, USP25, INPP1, HOOK2, SLC25A16, ATP11A, RGS13, PHB1, CDC42BPB, ALAD, ZNF316, EOLA2, WNT7A, GPR107, CNTFR, PSKH2, LAP3, CLCN2, DRC2, SNX16,
TSC22D4, RAD9B, NXPH1, SPOPL, ZSCAN2, BMPR1B, SLC50A1, ALKBH8, PPIF, NT5C3B, CCDC85B, HMX2, SLC2A5, QTMAN, NHLRC1, RAD17, SEC24C, COG3, PREX1, PPP1R1C, DCBLD2, PARP2, SPTLC1, ALAS1, CCDC183,
NCK1, RETREG2, MAG, FGFR1OP2, ACTR5, PALD1, PODXL2, NLRP6, LAMB1, HID1, FN3KRP, TOMM6, E2F1, SENP7, DSCR4, LZTS1, CMC2, ATG4D, SRGAP3, TXNDC16, WDR49, CCP110, LRPPRC, CHM, RIT1,
PCYOX1, ST3GAL2, OTUD6B, ADAP2, TTC8, BHMT2, NUP85, MBTPS2, MOK, DHX58, NUMBL, WEE1, SH3BP5, GBX2, ZSCAN12, ACSS1, N4BP1, CDH26, ECH1, VCAN, SMG8, RNF113A, KCNAB1, NEK7, LRP2BP,
CLK3, TRIAP1, PDS5B, CPNE8, COQ8B, CPB1, CCT8, JADE1, RO60, SPCS2, RIMS1, CORO6, YIPF5, ATP5PD, C5, POLR3A, SH3BP5L, RNF168, LBHD1, SLC9B1, FAM131A, PLEKHO1, ZCCHC14, ANKRD33, PDE9A,
SCPEP1, PSMC3, PATL1, KDM3A, TSPAN19, MED7, ADCY9, STXBP3, ALDH1A2, DELEC1, PPAT, LIMD1, PEBP4, MAPKAPK3, ERP29, GNPTAB, SOCS7, SGMS2, TM4SF4, GRINA, BBS12, HERC6, JAZF1, CD63, MSL1,
ATPAF1, TIPE1, IFT54, NPFF, DOP1A, BPNT2, PTGS2, SNRNP25, CBX1, ZNF320, WDR12, STYX, ZNF335, MYOM2, BMI1, HIF1AN, NDUFAF7, SRPRA, KIF20A, VAT1, EHMT1, ARL2, USP44, RNPEP, BLMH,
HINT3, SEC31A, ABHD13, UPF3A, DBN1, TMEM11, LYST, CALM2, IPMK, RHOC, PROKR1, DDIAS, PNPO, RAN, MIA3, MON1B, MTF1, PTCD3, DOCK9, RPS6KB2, FRAT1, BRD9, COASY, HVCN1, TTPAL,
STIL, ATM, RASGRP4, PPP6R3, NR2E3, CEP128, RAB12, SPATS2L, MTLN, DYNLT2B, TRPM4, APOM, CYB5R3, HHEX, ALDH9A1, CORO1C, MLXIP, RINT1, SF3B1, MGST2, BZW1, ID3, CLDN25, C2CD2, CFAP90,
SLC22A31, C8orf88, GCA, CREB3L3, CTIF, NDFIP2, MEPCE, TRIM4, VLDLR, TBC1D15, BRK1, MEMO1, MYLK4, RAB11FIP5, ZSCAN22, ZNF746, SCGB1A1, ZNF830, UBE2L6, ZW10, DENND6B, VMA22, ARMC6, DNAI4, MMS22L,
HMBOX1, ZNF829, NUP210, RPL9, SDCCAG8, EPDR1, PUS10, TTC4, GNL2, RABEP2, FZD9, TXLNG, SOX12, NRDE2, GLRX, KRR1, TMEM147, NR5A2, LIAT1, BBS1, ZNF507, RDM1, AHSA2P, BRF1, ISLR2,
SNAPC1, ZBTB2, FAXDC2, SERPINB7, KLF13, SPOCK2, GOLGA5, SMC4, RERG, ABT1, NAP1L5, DAGLA, TMEM175, ADRA1A, MSANTD3, MIGA2, FASTKD2, HSPB2, ARHGAP27, GALC, LARP7, STX16, SCRN3, RAC3, CAPN5,
MCC, PRLR, FLNB, CXCR6, ZNF646, SNRPG, SMAD7, LRRC37A3, TNFRSF12A, CCDC88A, WBP1, CDA, GGACT, CATSPERG, CACNA1E, INHBE, MAT1A, FBXL17, LETM1, SMC2, CDK11A, TRIP6, HIPK2, PEX2, UBE4A,
MED8, IGF2BP3, SDF2, THAP3, RABGAP1, MDP1, TAS1R3, AREL1, ZDHHC14, CHEK2, ZNF75D, TRIM68, BTF3, SYTL3, KIFC3, NKX3-2, CDK10, ZNF302, HYCC1, STK31, GLI2, IGHV3-43, PCCA, RNF123, PRMT3,
RPL3, PPP6R1, HTATSF1, SLC44A3, CCDC172, RAB33B, ITPK1, ZSCAN1, CDIP1, SUSD6, PDK3, RGS6, TIPRL, BRSK1, RPS9, USP54, JUNB, ST8SIA2, C22orf39, ZNF891, ZMAT1, BMERB1, PNPLA7, ZIC5, BBOX1,
TMEM269, ZNF703, DEGS1, WDR25, PRRC2B, MED12L, CLEC16A, SETD1A, NDUFC2, SYNJ1, SLC34A1, NUP35, SFMBT1, STAT1, HOXA13, MSH3, CBLB, FKBP3, PAQR7, COXFA4, PTMA, ACCS, ABCC5, UTRN, SOX5,
MYBPHL, PRCC, YTHDC2, HM13, SAMSN1, FAM241B, SPRY1, ATP2C1, SYT12, MARS1, TLE3, SDHD, UBE2D3, ANKRD54, PON2, METAP1D, TM9SF2, MAST3, MUC4, RBFOX2, CFAP410, YWHAZ, TSPAN18, NRDC, VRK1,
ZNF549, MYO7A, CHMP3, DESI1, TSNAX-DISC1, PSMD11, TMEM52, GNA11, RUFY2, GINS2, ATRN, CAMSAP2, PES1, C2orf42, SLC16A13, INAFM2, HERC1, ATP8B4, ODC1, ZNF222, EDF1, ABCA3, ITGA1, DDX28, AIMP1,
TAOK3, JRK, PTK2, LAPTM4A, EGLN2, CES3, CFAP100, DDX27, OAZ1, PLEKHA2, GNL3L, C19orf44, SLC25A51, RELCH, ZBTB7C, CT45A10, ENTPD3, ABHD2, TOR1AIP2, RABGGTB, CUX1, TSTD2, SAMTOR, FAM222B, VTA1,
RBL1, NUCKS1, PRMT1, CCNJ, ETNK1, SRSF7, DYRK2, HOXB2, KAZALD1, GNG10, MANBA, NRSN1, RPS10-NUDT3, TSSK1B, AHRR, PCSK5, CAND2, MAN2C1, DERL1, ZNF184, ABCB6, TMCC1, RANBP9, EI24, PPP1R37,
EPC1, VAMP7, DBX1, CLBA1, SERBP1, PPT1, PANK3, RAB29, CPEB3, PRPF40B, KDSR, ZMYND10, AGPAT4, ENTREP3, EIF2AK4, MGAT5, CIB4, BCCIP, LBX2, WDHD1, ATP1A3, ZC3HAV1, ERFL, PITHD1, HERPUD1,
CDRT4, ANO8, UBOX5, UGT1A5, F2, COPS7B, CDKN1C, EGR2, ZNF579, HECA, SLCO4A1, GLB1L, PACC1, EWSR1, RAB10, CENPT, ANXA4, IRF1, BPGM, SLC25A27, GATAD2A, METTL23, GIPC2, FGF18, PRKAA1,
KIAA0513, KRABD2, SNAI1, FZD5, MS4A5, ZNF768, CIB2, CRIPT, MTM1, SEPHS1, FOXH1, GTPBP2, PRR11, IGSF11, CSTPP1, RSBN1, SMCO4, REDIC1, RHOBTB3, VMAC, ABCF1, CPPED1, NUP62, VWC2L, GLS2,
TERF2IP, SLC2A4RG, ANGEL1, ESCO1, CFAP70, NRROS, HLA-DRA, KNL1, NET1, RIPPLY2, ACY1, TXNL4B, DAB2, RIOX1, KLC1, CCDC38, NCAPD2, BRIX1, MAN1A1, ZNRF3, CHPT1, MRPS27, ENG, MT-CYB, YWHAQ,
ELAC1, GPN2, INTS6, CLNK, CACNA1D, BAIAP2, CHST12, ADAMTS7, METTL2B, CASP8, KIRREL1, MTARC2, RERGL, C1orf74, JADE2, SYNRG, NSUN5, GPBP1, SYTL1, KRTAP7-1, PAPPA, ACBD4, UBASH3B, KMO, CUEDC2,
P4HA1, AGO2, LY96, MYH14, TRIM44, IFIT1, PIK3C2B, AIFM3, SHLD2, TMEM268, MTO1, ZNF347, XK, PRTFDC1, LRP11, C4orf36, LUZP1, AP4E1, NBN, NFKBIB, BLID, RPS21, TMEM200B, GPR19, TRAJ6,
TTC27, ERBIN, HDAC2, ADGRD1, ZNF266, EIF2S1, RAB40C, PLEKHB2, CHRAC1, TMEM135, ADISSP, CD14, ERCC6, SEPTIN7, B3GNT5, NPRL3, PACS1, CCDC186, ARL4D, H2BC14, SSBP4, BMP4, ELOF1, UPP1, TOMM34,
TMED10, TONSL, EPB41L4B, LRRC47, ZSCAN21, FLII, FAM110B, TEFM, MYPOP, DCAF4L2, HTR1E, H2BC15, DLC1, DUSP21, CFAP144, RGS2, TLNRD1, CFAP184, LURAP1, MET, PHB2, H2AC1, NOPCHAP1, TIGD7, STEAP1,
SLC26A7, IL20RA, ZNF385A, DCTD, SLC1A4, NRARP, CDH24, ZFTRAF1, ZNF609, RABEPK, STK11IP, ZNF397, HSPH1, TEX50, BLOC1S5-TXNDC5, SERGEF, LYSMD2, ELL2, RFC3, NDUFA2, SLC5A11, IGLV3-19, ZNF3, RSL24D1, IGLL5,
ZNF285, FH, EIF1AX, ZNF613, GNG7, PLSCR3, CASP9, ZNF764, PLK3, TRBJ1-1, WASL, KCNJ6, TMEM25, ATP6V1G2, ARHGEF10, ATG12, TYW5, TP53TG5, WNT10A, SEL1L, SLC41A1, TNFSF9, EFCAB14, LDHB, PCDHGA10,
RANBP1, SNTB2, FMNL3, EFHB, MMADHC, CEACAM1, PRICKLE1, SLC22A5, TASOR2, MASP1, ANAPC5, EPHA6, PDZD7, NLK, MYRFL, PDE5A, SLC31A2, MME, SOCS4, SKA2, BOLL, RNF32, ENTPD7, TRAF5, MON2,
SPATC1, EHD2, SOD1, SLC1A2, GSTM4, CPEB4, GGT1, SHC2, TCF7, BANP, GLS, VPS37C, CMSS1, UNC13C, TENT5B, TXNDC11, LAMTOR5, THSD4, SLC49A4, ZNF582, IL31RA, PTPN22, MED19, VILL, DDX49,
SLC25A42, ANKRD22, ATR, PPAN, DNAJC25, ZSCAN10, RBM20, FBXO47, ZNF749, ITGB2, ZUP1, TCHP, FAH, NIFK, GCAT, HIVEP1, HAPLN1, PPP2R2A, KIF18A, CPT1A, TRPS1, KIAA0753, ROMO1, RUNX1, SMIM26,
E2F8, ESD, CYBRD1, PDP1, NFIX, SPATA31H1, ZNF700, RPS10, STON2, CCNL2, WDR48, ASB1, SNRNP27, DDX1, ZNF775, BCL2L2, ZNF214, PLEC, UBE2J2, GNAL, RUBCN, ATP5PO, CCDC157, IFRD1, NUFIP1,
NOP56, MLH1, ADIPOR1, MEST, TMEM266, PDP2, NHERF2, MSMO1, PPP1R35, HAVCR1, AKIRIN2, PLD1, TIMM21, SLC39A10, UBE2Q2, GP9, TAPBP, TMEM221, CIBAR2, COX4I2, HEBP2, UPK1B, SMYD3, OSBPL2, POGLUT1,
ARV1, TRMT1L, PLRG1, EME1, LDB1, PXK, ZNF7, WNT9B, TPD52L1, IFTAP, GDF15, ZC3H8, DLX4, PELP1, RALY, SYPL1, EIF2B3, PICALM, ASAH1, GSTO1, SPMIP8, AGPAT2, FBXO22, SLC6A4, TMEM68,
ST7L, CCDC87, RUMY1, EMC1, PCYOX1L, KLHL8, CDK5RAP2, PRKAG2, HMCES, EXPH5, HCN3, SRM, DYNC2LI1, CEP135, KLF6, SALL2, ATP13A5, CD2BP2, PLPP3, JMJD7, CENPBD1P, FKBP8, ZFP36L1, DNAJC7, AFG2A,
FJX1, MYDGF, RNFT2, UPP2, UVSSA, USP21, POLR2J, NTMT1, TTC7A, SH3GL1, ITK, SAT2, FKTN, FBXL12, HNRNPK, CYBC1, DNLZ, ADAMTS1, CARMIL2, DDX11, SNX15, MT-ND4, PGPEP1, RILPL2, PLEK2,
FGF5, MC1R, WDFY2, CDC42EP4, FLT3LG, CEP290, RRAS, RNF145, WNT7B, SKIDA1, SNX17, ZNF197, CFB, CSNK1A1L, EFCAB3, COPG1, TIMCC, GLRA1, SLC16A7, OR52L1, FRA10AC1, GALNT14, EMC10, B3GLCT, DPH1,
SLC39A13, CHAF1A, RGS20, SS18, EXOSC6, DRC8, DLG3, H2AJ, MYO10, TACO1, ZNF623, FRS2, STXBP1, RPGRIP1L, AHCY, SMC1B, ZNF134, C3orf38, TBX3, AKAP19, XXYLT1, UBE2D1, C19orf53, BCAP31, TMEM39A,
DENND2A, LTV1, TAF6, GATAD2B, PROSER2, IGLV10-54, FCRL6, FIS1, CEBPD, RPA3, HSD17B12, RPSA, ZC3H7B, BCL10, ZNF780A, POLDIP3, PPP1R42, LTO1, ZNF841, UBASH3A, SIPA1L1, ORC3, B3GNT3, CFAP263, SEC24B,
REL, NABP2, GADL1, THOC1, SDF2L1, ART5, FAS, SPAG1, TIGD4, ZNF235, CHMP1B, RTN4IP1, ATG9B, ZNF616, GBF1, OTOP2, CENPK, B9D1, LOC112694756, GDE1, PAQR9, VHL, TACC3, DAPP1, RBMX,
DOCK2, KLHDC3, TMEM74, THOC5, CDC27, UNKL, CUL3, SF3A3, MTIF3, HNRNPU, TNRC18, GPATCH2L, OXTR, HNF4G, GLI1, ASXL1, IFT22, CAT, CENATAC, NUDT13, SEC31B, ZC3H18, NDUFAB1, SAMD3, SPTA1,
RRP36, FAM177A1, BLOC1S3, FARSA, TNRC6B, MICB, TMSB10, CEP85, KANK2, RNF149, UCHL1, NAB2, CARF, WDR46, RAP2C, ANKRD36B, C19orf73, GOLT1B, DCHS1, BTBD8, PEX6, JRKL, SPATA33, SLC17A3, OSBPL5,
GFRA2, VGLL3, INTS10, PTBP3, VPS37B, KMT2B, WSB2, LRP1, TGIF1, NDUFAF5, ZNF675, KNG1, NECAB2, DDX6, HELQ, ARRDC4, MAP2K7, DAAM1, SLU7, DERL2, SWI5, HNRNPAB, SYDE1, RXRB, IL5,
IL12A, ALG1L2, TNIP1, ARHGEF26, SLC25A15, TMEM161A, KCNH1, LHB, HBP1, BPIFB4, ZP3, TMEM125, CCDC28B, IGHMBP2, TBKBP1, IZUMO4, UBIAD1, USP33, NADSYN1, BBS9, RNF216, CFL1, TFG, PDE8A, NCLN,
MOV10L1, FTCD, TFAP4, RAB35, TTC21A, LTBP3, CDKL3, NRG2, GPR68, RFPL4B, IL36R, RUNDC1, PTBP2, MAGEC1, CHPF2, COMMD9, GPAT3, NCAPH, CHUK, LYPLA2, SFN, SORBS2, NUDT21, GSS, VTI1A,
ST13, FKBP4, BRPF3, SMIM19, PDCL2, YWHAH, ZIM3, CCPG1, FZD4, TLL1, SUCLG2, SDC3, APOBR, CFAP43, CRY2, FYTTD1, LHFPL4, MRPL21, XPNPEP3, NDRG3, VPS26C, TMED4, IGHJ2, NECTIN2, TSPAN4,
HNRNPUL2, PLCL1, DRC11L, YJU2B, NLRP8, TNIK, ZFHX4, LHCGR, CDC37, KLHL41, EXD1, HRG, PLPP6, MAP1LC3B, C6orf47, GNG4, RRAS2, ISG20, GNAQ, C11orf21, ZNF503, FBXO30, RMND1, SH3TC2, ZNF514,
CRYL1, DMRTC2, PCDHA8, BPHL, STN1, HEATR5A, RASGEF1C, TAS2R14, MYCN, SMAD2, IL1R2, ATP6V1H, RAB8A, GABARAP, YPEL3, CIART, ZMIZ1, CGB1, SKIC2, NACA2, MLLT10, CLPP, PHF12, RTTN, ARL5A,
PEX14, TMF1, MACF1, CCL15, NUP188, CHMP6, CEACAM7, PSMC4, CPVL, TIGIT, ASB4, LRRC49, ACBD5, KLHL6, GALNT5, FTL, MAP3K14, USP16, ZNF513, DEPDC4, NCAM2, ALPL, RALGDS, ZNF471, CCDC63,
HYDIN, TOE1, SENP5, ERVK3-1, RYK, BTD, MPLKIP, PER1, RNF217, ATMIN, RHOG, ZFP37, CD84, XPO7, PI16, ADGRB3, ZNF517, JAK3, NUDT4, ABHD12, DEXI, GOLGA4, GANC, WBP4, CYB5D1,
PPP1R11, RNF11, TMPRSS15, HSD17B14, GGA2, RCAN1, C11orf65, CEP20, UBE2J1, PTH2, RABIF, PKD1L2, PRKCQ, ANGPT1, ISOC1, DTD1, GNPDA1, LITAF, IGSF22, PBLD, TTC9C, ZKSCAN5, TRIM6-TRIM34, KSR2, CSKMT,
OGT, CSK, NF1, ZNF567, LCTL, PIP, NR2C1, TRAPPC12, NDUFC1, CLEC19A, KLHL22, BFSP1, CDC23, CAND1, DBR1, FGD4, EYS, FBXO21, CTTN, CTH, CEP78, RBL2, LPXN, RAB36, KAT14,
TCTN1, RPL23A, ETNPPL, KRT40, UFSP2, GFAP, SLC26A4, STAU2, NRL, SLC26A1, SNX27, ZNF407, GIT2, F8, CORO2A, LMNA, VPS26B, KIF17, ALKBH2, TMPRSS13, LRFN4, PAICS, POLL, PTGR3, PIERCE2,
LYPD5, TAF6L, ITGB5, ADGRB2, LRRC40, SSNA1, PAPSS2, TRMT10C, DIAPH3, FOLR3, XYLB, USPL1, DPP8, PLXNC1, DAGLB, SLFN13, SEMA6C, ZBED3, ABCE1, ECE2, FANCL, SUFU, LRRC45, POLR3K, BAIAP3,
SMIM38, ENTR1, IFITM2, PDE6G, WDR55, ACSM4, MUC13, ST6GALNAC3, AKNAD1, PCDH12, STRN3, ESPN, SPO11, TKTL2, GRIP2, LSMEM1, RNF227, CFAP54, C22orf46P, SHKBP1, NFYB, TICAM2, B3GALNT1, NT5C3A, TDRD7,
LRRC14, RAD9A, PIGW, SLC33A2, E2F6, CNTN5, MFSD1, CDK5RAP3, LCN10, DIPK1A, NRXN2, VSTM4, FNTA, RNF213, UBXN2A, RASGRP2, MRPS21, MED10, QSOX2, LDLRAD2, DCSTAMP, C3orf52, SPATA6, TAP2, DPM2,
CFLAR, TRBV2, AP3M2, OR5M1, C11orf24, MRPS15, ALG1L1P, DYSF, ARPC5L, MIER2, AKIRIN1, MEOX1, PSMA8, SNRPD2, RAD50, EPB41L2, RNF34, AKR7A2, PCDHGB2, SULF1, PKIG, PHLDA3, SETD5, CDC20, MSMP,
FAM234A, TMTC2, ATP2B1, ACO2, CDH8, ADAM15, SBK2, GK, C1orf159, PRKCZ, CAMK2B, PPDPF, ME1, HAAO, ANGPTL3, BLTP3A, ORAI1, SEMA3A, HPN, ZNF692, ST20, PIGC, PSMD7, GTPBP6, R3HCC1L,
KIAA1143, MRPS10, FLACC1, GRAMD2B, LRRTM3, TMC1, SAMD11, GIMD1, SLC11A2, CR2, CCDC124, RNF208, CYB5R4, SPESP1, ELOB, ITPKA, OTUD6A, CLCF1, ZNF280A, CNGA1, PSMA2, ATG7, AGTRAP, TRIM14, CPN2,
PRSS21, FUT4, CKS1B, MCM7, NALF1, ERRFI1, PSAT1, EXOC5, SNRNP40, RNF166, CDH6, CLCN3, KIAA1586, OSBP, COMMD7, CCNP, SGF29, PLEKHF2, ZNF584, ADORA2A, TANK, COL28A1, EBF2, ACSL3, DUXB,
NSG2, KCMF1, ZNF644, CDH11, PPP2CA, MFSD12, HILPDA, OBSL1, MDGA2, TMEM44, TLCD1, ULBP1, FEM1A, TBR1, SNAPC4, TRAK1, DNAJC19, SLC2A10, SMIM13, ZC3H14, PADI6, ZBTB9, APOC2, MOCS2, NWD1,
MGME1, DHDH, PRR5-ARHGAP8, STK3, SHFL, ARMC7, UQCRC2, NMT1, NTSR1, FABP5, ELMOD2, SLC25A31, ZNF229, ZBED6, POM121L2, NELL1, TM9SF3, CBX2, RPIA, AP1M2, RASGRP3, SAP30BP, MBD3L1, RBM39, GEMIN6,
IFT70B, CD52, HLX, PRELID3A, MEGF6, SRPK1, GINM1, RPEL1, CHI3L2, PJA2, NTS, DLX3, SH3BGR, MTPN, RBM22, PLCXD2, LRRC58, CHST6, MRPL46, PPP1CB, KCNH2, ZNF561, SOX7, INTU, SYCP2,
NOC4L, CTSH, MINK1, PRKAB2, C1QTNF1, ZNF621, MOGAT1, TARDBP, RAPH1, TULP3, UBE2S, CDK2AP1, NAA35, DEFB121, MROH6, IGLV4-69, FKBPL, CTPS1, RAC1, CCDC97, YIF1A, RPS12, ARID3C, SUN5, KCNG3,
ICAM2, ATP5PF, MTSS1, SLC5A2, RTN4, ECHDC1, CD300E, BLOC1S2, NSD2, HNRNPL, PTAR1, ST3GAL1, HDAC5, PGAP6, INKA2, HOXB8, TMEM14A, ADAM20, ADD1, EMC2, ZNF460, KPLCE, PET117, ZBED1, EPPIN,
PHAX, PCGF6, CCDC92, MANF, NUP43, TTI1, EPS15L1, RPS4X, ACSL6, C9orf40, XRCC4, ACVR1, PCDHA5, TCAIM, PRR12, KIF12, PARP12, LMF2, AARD, RNASEH1, APLF, RAPGEF2, MTMR9, MEX3B, EXT1,
ZAR1L, HPS5, APBA3, PARK7, VASP, ASH1L, GDA, HOXD12, PPIE, TIMM8A, CHD8, KCNJ2, DNAJC21, CAV1, PINK1, SPTBN1, OR8S1, IQCC, ZNF605, LRP6, TMEM203, PRPS2, BRI3, EEF1D, BRAP,
C20orf204, THBD, VDAC1, ROBO1, PCDHB7, STK38, OR4E1, DKK3, SLC39A6, ZNRD2, RGS16, HYAL3, PFN2, ZDHHC5, ZDHHC1, IQCF2, KRTAP10-8, NIPAL2, MAML1, ANKUB1, DNAJC8, PEF1, CD2AP, CCDC78, SLC25A1,
OLFML3, CCDC171, TCP11, HAUS3, COPS7A, NOC3L, JOSD1, GNAI1, SRBD1, U2AF2, PRR7, INHBA, HNRNPM, AKAP11, SLC25A20, MYO19, HNRNPH2, ULK3, HPS4, DDX4, SLC22A14, MYL12B, ASTE1, SLC22A25, SEMA4B,
CCHCR1, TM7SF2, ASF1B, PPP2R5E, ZFPL1, IFI16, ZNF34, RASSF5, PIGT, ATXN1, MRGBP, TMEM267, IL40, ARID1B, RALGPS1, NFKBID, SBSPON, TRIM35, SLC45A4, PDE12, POLN, B3GNT2, SCARB1, SUGP1, TAF1D,
NRXN1, SMYD2, PPP1R12C, CT55, PCDHGA9, OAZ3, SH3BP2, AXIN2, PRPF40A, DACT3, CFAP20DC, WWOX, KIF5A, CELF4, MYOM3, KDM8, APPL1, E2F2, DNMT3A, INHA, PNKD, LINS1, WDPCP, SLC60A2, NR2F1,
CCDC169, MARVELD1, TMEM256, PIWIL4, SLC4A8, UQCC6, ZNF195, MCU, C12orf43, ALDH1A1, ACACB, CEP164, PYROXD1, SMCO2, FERRY3, ZNF263, PLSCR1, MRPL33, IL26, IL7R, MARCHF2, CFAP65, CSNK1G3, WDR11, LRRC57,
TTPA, MRPS6, CAMK1D, SYN2, RPL29, MYO5B, ZNF529, MOGS, UBE2E3, DTX4, TBC1D14, PIWIL1, POLR3E, SLC8B1, HTR3D, KRT85, GSTM2, SFT2D3, ECE1, UBAP2L, CACNA1H, UCK1, TRPV2, OR51E1, RPL10,
ZNF852, SNRPF, SACK1D, CHD1L, NOS3, ICMT, SLC38A4, MTA3, FSAF1, METTL3, TMX3, G0S2, PSMB3, ITGA10, SLC13A5, BPTF, ATP13A4, GALK2, TTC21B, SNUPN, KLLN, MTF2, HOXA7, SQSTM1, SEC11A,
UBE2C, SYS1-DBNDD2, AKAP17A, ARB2A, PHTF1, CEBPA, ALPK2, TMEM97, USF1, SDR39U1, TSNAX, SURF4, POPDC1, ARFGAP2, KLF14, DESI2, TMEM151A, KAT2B, ARID4B, KRTAP9-4, ATXN2L, GOLIM4, KLHL24, AMPD3, IGSF9,
VAV1, SLC25A3, DLST, MAD1L1, RBM15, PPP1R2B, KIF27, PA2G4, IMMP2L, FAM229B, RALGAPB, CCDC83, ZNF839, FOXN3, DR1, CELSR2, RABAC1, ABTB2, ENDOG, NLRP3, CLSTN3, COMP, RPGR, KCNE5, HAVCR2,
ZNF100, ZNF341, MPV17L2, STAR, E2F5, ZNF107, TCN1, CHN2, MAJIN, GAN, CD8A, CAVIN2, GPKOW, PGR, ZC3H10, PTPRM, MACO1, GVQW3, SH3BGRL, CXorf58, NSFL1C, SYNGAP1, PARD3B, ERO1A, TARM1,
CIROZ, PASK, SH3D19, TPRG1, RNF126, ABCA7, DUSP13B, KIAA1671, VPS4B, SRP54, PLAAT5, NOP16, INAFM1, CERS4, PLEKHG4, RAPGEF1, IFT122, PPP2R3A, EIF3D, LMO2, CKLF-CMTM1, HES4, GPATCH3, ZHX2, BBS4,
NNT, ZBED4, AIRIM, FTH1, DTNBP1, CPEB2, TMEM59, UTP25, QSOX1, MTA1, MLIP, CCDC122, EFCAB6, RND1, CPNE2, TMEM205, NMRAL1, SEPSECS, FGF11, ZNF181, PLCG2, SEC14L2, NSMAF, ZNF419, TRAPPC11,
LATS1, CHCHD5, RNF169, RAVER2, ISL2, XAB2, RPAP3, WDR83, PARP10, POLR3C, C1QTNF6, SLC8A2, DENND5A, ZDHHC8, SCN2A, PIK3R1, C2CD4B, GALNT11, ASB7, MAP3K11, EXOSC2, C3orf70, DLX2, USP32, BRINP3,
CTNNB1, ZYG11A, MAP3K10, CASTOR1, CT45A1, MEI4, PPP3R1, OXNAD1, MYLK, WDR38, STEAP1B, SKIC8, GBX1, MMP11, RBPJ, ARPC4, IL10RA, GLB1L2, PIGS, ADIPOR2, INTS9, PLIN3, KLF4, ARSG, NLRP11,
GNPTG, AGO3, NTAN1, KBTBD3, SYCN, TMTC1, HOXA3, RAPGEF6, HOMER2, PDLIM5, LONP1, ETFA, TST, RASAL1, EIF3M, CFAP251, DHPS, TBC1D10C, PHF3, RPL11, PRDX4, STK10, DNASE2, FAM186A, DNAJC22,
GAB1, NPHP4, PTPN4, CLTB, NCOA1, TDG, SBNO1, BBOF1, GCM2, CARINH, DMTN, LZIC, ZNF678, SGCA, SRR, TROAP, ANAPC1, RBIS, CDKL1, FCF1, XIRP1, LRRC8E, MORC3, SETD6, ZNF615,
EPAS1, ZNF248, UBFD1, ZNF16, CACNG2, KLHL9, COL26A1, GRK2, CD19, AHNAK, DHX36, PLEKHG5, ADPRHL1, RTEL1-TNFRSF6B, MORN5, SART3, WNT2B, FSD1L, SORBS3, STARD9, RPS18, SSPOP, CDC42, ACAA1, TCERG1L,
SETD7, DOCK11, OR5K4, FBXO42, UPF2, PSMD9, CCDC85C, ECI1, OMP, SHOC2, RAB3D, SLF1, PROSER1, OXCT1, FGF17, BOLA3, TMEM120B, ZNF558, ARL3, IL17RB, FRG1, COX7C, CDK5, ZNF17, ZNF518B,
C11orf96, CSF3R, NEO1, METTL1, AP3B1, FZD7, SF3B5, ZNF311, SH3BGRL2, BAHCC1, CNNM3, ANKRD11, GRM4, SNAP23, DERA, CDC45, SPINDOC, EMD, NUDCD2, SSR1, BMP8B, PRXL2C, DRAXIN, RPL18A, TBL3,
GAS1, KRT6C, KIF13B, NPDC1, GRK4, BAMBI, ZNF398, RPL37, TTC3, TRMT1, TGFB1, GATAD1, GCC1, LYPD6, DDN, SDE2, FTO, KLHL11, COQ8A, IFT25, SH2B3, CNGB1, DDX59, DBNDD2, YY1AP1,
PPP6C, ENOPH1, COG4, TWF2, CNOT10, NPC1, ZNF426, TMSB4X, CSF3, RAB31, EAPP, COG5, BAIAP2L2, SPIN2B, ZSCAN23, ACHE, EIF2AK1, SEC24D, SCOC, SLC23A1, CITED4, BAG1, KICS2, MZT2A, SCAND1,
ALKAL2, GHITM, DRC5, RAB13, PRICKLE3, DNAJC9, PTPRF, KRTDAP, ZBTB40, SLC38A2, TMEM42, WDR93, CEACAM19, ATP2A3, MCEE, BEST1, FBXO28, GPR137C, STOX1, CENPS-CORT, PRSS51, HJURP, UBXN2B, RNF115, GPR183,
HSF4, ZFP36, ZNF282, CP, TAFA2, DHX37, PHOSPHO2, KHNYN, COG7, USE1, ARAP1, NCR1, ANAPC16, RTN2, TBC1D7, RGS7BP, RIDA, PLAAT1, LMX1B, ERVW-1, TYK2, ZNF862, SMAGP, ISCA1, AGFG2
